Organism: Mus musculus
Source: miEAA, GO Annotations indirect mature

microRNAs (11):
- mmu-miR-128-3p
- mmu-miR-148a-3p
- mmu-miR-148b-3p
- mmu-miR-152-3p
- mmu-miR-19b-3p
- mmu-miR-301b-3p
- mmu-miR-452-5p
- mmu-miR-466d-5p
- mmu-miR-466i-5p
- mmu-miR-466k
- mmu-miR-466l-5p

microRNA set: negative regulation of guanylate cyclase activity (GO:0031283)
